Organism: Homo sapiens
Source: Enrichr library TRANSFAC and JASPAR PWMs
Set type: genes with a predicted binding motif of a transcription factor near the promoter
Resource: http://jaspar.genereg.net/html/DOWNLOAD/

Genes (108):
ABHD17B, ACTR3C, AIFM3, AKAP12, APLNR, ARFIP2, ARHGAP24, ATP6V1G1, C15orf40, C19orf48P, C6orf89, CAPN10, CCDC81, CCNL2, CCNT1, CDH2, CIZ1, CLINT1, CSNK2A1, DAPK3, DLAT, DLC1, DNAJC13, DRC5, EDN2,
EIF5AL1, ELOF1, EPHX3, FBXL15, FCER1A, FCRLB, FOXD4L1, FRZB, GABBR2, GOLGA3, GOLGB1, GRM2, HADHB, HECW2, HPCAL1, IFNA16, JAGN1, JDP2, KCTD10, KCTD5, KRT78, LINGO4, LNX1, LTBP3, MAP2K2,
MARCO, MAU2, MFSD6L, MICALL2, MRPL48, MTBP, MTHFD2, MXI1, MYH7B, NDUFA2, NQO1, PANK4, PANX1, PCSK5, PDYN, PIK3R2, PNPLA4, POU2AF1, QSER1, RALGAPA2, RNF103-CHMP3, RPS14, RRP36, RTTN, SCAF8,
SFRP2, SLC25A10, SLC25A23, SLC38A6, SUGCT, SULT1A1, SULT1A2, SULT1A3, SULT1A4, SUSD5, TEX29, TFAP2B, TFR2, TGFB3, TIPE2, TMC4, TMEM208, TMEM52, TNFAIP8L2-SCNM1, TOB2, TRABD, TVP23A, UBE3B, UHRF2, USB1,
VPS45, ZFTRAF1, ZNF148, ZNF335, ZNF436, ZNF585B, ZNF610, ZNF839

Gene set: GABPA (human)
